Curated Gene Ontology annotations of one organism
Evidence codes: ISS sequence or structural similarity

host cell Golgi membrane (cellular component, GO:0044178)
- GP (Envelopment polyprotein): located in, ISS

host cell endoplasmic reticulum membrane (cellular component, GO:0044167)
- GP: located in, ISS

host cell mitochondrion (cellular component, GO:0033650)
- GP: located in, ISS

host cell surface (cellular component, GO:0044228)
- GP: located in, ISS

virion membrane (cellular component, GO:0055036)
- GP: located in, ISS

Organism: Puumala virus p360
